# mertk

Organism: Homo sapiens
Source: Harmonizome dataset GeneRIF Biological Term Annotations
Set type: biological term
Association: gene-biological term associations from literature-supported statements describing functions of genes
Measurement: association by literature curation

MER proto-oncogene, tyrosine kinase. This gene is a member of the MER/AXL/TYRO3 receptor kinase family and encodes a transmembrane protein with two fibronectin type-III domains, two Ig-like C2-type (immunoglobulin-like) domains, and one tyrosine kinase domain. Mutations in this gene have been associated with disruption of the retinal pigment epithelium (RPE) phagocytosis pathway and onset of autosomal recessive retinitis pigmentosa (RP). [provided by RefSeq, Jul 2008] (NCBI Entrez Gene Database, 10461)

Genes (6):
- TYRO3 (TYRO3 protein tyrosine kinase)
- LGALS3 (galectin 3)
- MERTK (MER proto-oncogene, tyrosine kinase)
- RPE65 (retinoid isomerohydrolase RPE65)
- TULP1 (TUB like protein 1)
- AXL (AXL receptor tyrosine kinase)
